Organism: Homo sapiens
Source: MSigDB 2026.2.Hs, Human Phenotype Ontology

Members (5):
- KCNQ2 (potassium voltage-gated channel subfamily Q member 2)
- KCNQ3 (potassium voltage-gated channel subfamily Q member 3)
- SCN2A (sodium voltage-gated channel alpha subunit 2)
- PRRT2 (proline rich transmembrane protein 2)
- SCN8A (sodium voltage-gated channel alpha subunit 8)

Gene list: HP_NORMAL_INTERICTAL_EEG
Normal interictal EEG. Lack of observable abnormal electroencephalographic (EEG) patterns in an individual with a history of seizures. About half of individuals with epilepsy show interictal epileptiform discharges upon the first investigation. The yield can be increased by repeated studies, sleep studies, or by ambulatory EEG recordings over 24 hours. Normal interictal EEG is a sign that can be useful in the differential diagnosis. []
Exact source: HP:0002372
